Organism: Homo sapiens
Source: HGNC gene groups

Members (6):
DPM1 ALG5 HAS2 QTGAL HAS3 HAS1

Gene group: Glycosyltransferase family 2
Identifier: HGNC group 428
Parent terms: subgroup of Glycosyltransferases
